Organism: Homo sapiens
Source: Harmonizome dataset DisGeNET Gene-Disease Associations
Set type: disease
Association: gene-disease associations curated from genetic association studies
Measurement: genetic association by data aggregation from genome-wide association and other genetic association studies

Genes (49):
- PIK3CD (phosphatidylinositol-4,5-bisphosphate 3-kinase catalytic subunit delta)
- PIK3CB (phosphatidylinositol-4,5-bisphosphate 3-kinase catalytic subunit beta)
- A2ML1 (alpha-2-macroglobulin like 1)
- PIK3CG (phosphatidylinositol-4,5-bisphosphate 3-kinase catalytic subunit gamma)
- PPP1CB (protein phosphatase 1 catalytic subunit beta)
- LZTR1 (leucine zipper like post translational regulator 1)
- MAP2K2 (mitogen-activated protein kinase kinase 2)
- CDK4 (cyclin dependent kinase 4)
- SGSM3 (small G protein signaling modulator 3)
- EPHB2 (EPH receptor B2)
- REG1A (regenerating family member 1 alpha)
- CDKN2A (cyclin dependent kinase inhibitor 2A)
- SHOC2 (SHOC2 leucine rich repeat scaffold protein)
- RRAS (RAS related)
- MAP2K1 (mitogen-activated protein kinase kinase 1)
- MRAS (muscle RAS oncogene homolog)
- PTPN11 (protein tyrosine phosphatase non-receptor type 11)
- GLB1 (galactosidase beta 1)
- SOS1 (SOS Ras/Rac guanine nucleotide exchange factor 1)
- ELN (elastin)
- PIK3CA (phosphatidylinositol-4,5-bisphosphate 3-kinase catalytic subunit alpha)
- VCAN (versican)
- PLK4 (polo like kinase 4)
- PDGFB (platelet derived growth factor subunit B)
- MAPK1 (mitogen-activated protein kinase 1)
- TBCC (tubulin folding cofactor C)
- BRAF (B-Raf proto-oncogene, serine/threonine kinase)
- PDGFRB (platelet derived growth factor receptor beta)
- RASA1 (RAS p21 protein activator 1)
- EGF (epidermal growth factor)
- IGF2 (insulin like growth factor 2)
- HRAS (HRas proto-oncogene, GTPase)
- NRAS (NRAS proto-oncogene, GTPase)
- ZHX2 (zinc fingers and homeoboxes 2)
- RASA2 (RAS p21 protein activator 2)
- SNAI2 (snail family transcriptional repressor 2)
- CDKN2D (cyclin dependent kinase inhibitor 2D)
- CHST11 (carbohydrate sulfotransferase 11)
- RGS6 (regulator of G protein signaling 6)
- KRAS (KRas proto-oncogene, GTPase)
- IL23A (interleukin 23 subunit alpha)
- RIT1 (Ras like without CAAX 1)
- STATH (statherin)
- AKT1 (AKT serine/threonine kinase 1)
- SOS2 (SOS Ras/Rho guanine nucleotide exchange factor 2)
- F9 (coagulation factor IX)
- MAP2K7 (mitogen-activated protein kinase kinase 7)
- RAF1 (Raf-1 proto-oncogene, serine/threonine kinase)
- TP53 (tumor protein p53)

Set: Costello Syndrome (Disorder)
Link: https://www.disgenet.org/browser/0/1/0/C0587248
